PD135206
Homo sapiens, Probes & Drugs

Targets (4):
- TYK2 (tyrosine kinase 2): covalent; biochemical pActivity 5.02
- JAK1 (Janus kinase 1): covalent; biochemical pActivity 5.6
- JAK3 (Janus kinase 3): covalent; biochemical pActivity 6.64
- JAK2 (Janus kinase 2): covalent; biochemical pActivity 5.06
